# istisociclib

Organism: Homo sapiens
Source: Probes & Drugs

Targets (25):
- CCNA1 (cyclin A1): biochemical pActivity 6.4
- CCNA2 (cyclin A2): biochemical pActivity 5.53
- CCNC (cyclin C): biochemical pActivity 4.7
- CCND1 (cyclin D1): biochemical pActivity 4.7
- CCNE1 (cyclin E1): biochemical pActivity 4.92
- CCNH (cyclin H): biochemical pActivity 5.06
- CCNK (cyclin K): biochemical pActivity 4.52
- CCNT1 (cyclin T1): biochemical pActivity 8.22; cellular pActivity 8.22
- CCNY (cyclin Y): biochemical pActivity 4.82
- CDK1 (cyclin dependent kinase 1): biochemical pActivity 5.53
- CDK12 (cyclin dependent kinase 12): biochemical pActivity 4.52
- CDK13 (cyclin dependent kinase 13): biochemical pActivity 6.43
- CDK14 (cyclin dependent kinase 14): biochemical pActivity 4.82
- CDK17 (cyclin dependent kinase 17): biochemical pActivity 4.7
- CDK18 (cyclin dependent kinase 18): biochemical pActivity 4.7
- CDK19 (cyclin dependent kinase 19): biochemical pActivity 4.7
- CDK2 (cyclin dependent kinase 2): inhibitor; biochemical pActivity 6.4
- CDK3 (cyclin dependent kinase 3): biochemical pActivity 4.92
- CDK4 (cyclin dependent kinase 4): biochemical pActivity 4.75
- CDK5 (cyclin dependent kinase 5): biochemical pActivity 5.74
- CDK5R1 (cyclin dependent kinase 5 regulatory subunit 1): biochemical pActivity 5.74
- CDK6 (cyclin dependent kinase 6): biochemical pActivity 4.7
- CDK7 (cyclin dependent kinase 7): biochemical pActivity 5.06
- CDK9 (cyclin dependent kinase 9): inhibitor; biochemical pActivity 8.22
- CYP1A2 (cytochrome P450 family 1 subfamily A member 2): biochemical pActivity 4.82
